MAP kinase tyrosine phosphatase activity
Macaca mulatta, Gene Ontology annotations

Catalysis of the reaction: MAP kinase tyrosine phosphate + H2O = MAP kinase tyrosine + phosphate.

Identifier: GO:0033550
Synonyms: tyrosine-specific MAP kinase phosphatase activity
Parent terms: is a protein tyrosine phosphatase activity; is a MAP kinase phosphatase activity
Aspect: molecular function
Evidence codes: IBA biological aspect of ancestor

Genes annotated directly: enables, IBA (6):
DUSP9, DUSP7, DUSP8, DUSP16, DUSP10, DUSP6
